Phenotype: Mesomelic leg shortening
Species: Homo sapiens
Database: Human Phenotype Ontology gene annotations
Description: Shortening of the middle parts of the leg in relation to the upper and terminal segments.
Identifier: HP:0004987
Synonyms: Mesomelia of the lower limbs; Mesomelic lower limb shortening
Parent terms: is a Mesomelia

Genes with this phenotype in their diseases (6):
- EIF4A3 (eukaryotic translation initiation factor 4A3): Richieri Costa-Pereira syndrome (ORPHA:3102, frequent); Richieri Costa-Pereira syndrome (OMIM:268305, 24/27)
- FLNA (filamin A): terminal osseous dysplasia-pigmentary defects syndrome (OMIM:300244, occasional)
- GLI3 (GLI family zinc finger 3): Isolated tibial hemimelia (ORPHA:93322, frequent)
- NEK1 (NIMA related kinase 1): Orofaciodigital syndrome type 2 (ORPHA:2751, occasional)
- TBX15 (T-box transcription factor 15): Pelviscapular dysplasia (ORPHA:93333, obligate)
- ZSWIM6 (zinc finger SWIM-type containing 6): acromelic frontonasal dysostosis (OMIM:603671, 1/1)
